Gene class: Glycogen biosynthesis
Species: Homo sapiens
Database: Human Protein Atlas

Genes (8):
GYS1, AKT1, GYG1, AKT2, GBE1, GYG2, GYS2, AGL
